Organism: Aspergillus nidulans FGSC A4
Source: Gene Ontology annotations
Aspect: biological process
Evidence codes: IBA biological aspect of ancestor; IEA electronic annotation

Genes annotated directly (1):
- ANIA_04836 (SD08430p): involved in, IBA; IEA

GO term: acetyl-CoA transmembrane transport
The process in which acetyl-CoA is transported across a membrane. Acetyl-CoA is a derivative of coenzyme A in which the sulfhydryl group is acetylated; it is a metabolite derived from several pathways (e.g. glycolysis, fatty acid oxidation, amino-acid catabolism) and is further metabolized by the tricarboxylic acid cycle. It is a key intermediate in lipid and terpenoid biosynthesis.
Identifier: GO:0035348
Synonyms: acetyl-CoA membrane transport
Parent terms: is a acetyl-CoA transport; is a purine-containing compound transmembrane transport
